hsa-miR-4725-5p
Homo sapiens, Harmonizome dataset TargetScan Predicted Nonconserved microRNA Targets

Link: http://www.targetscan.org/cgi-bin/targetscan/vert_70/targetscan.cgi?mirg=hsa-miR-4725-5p
Set type: microRNA
Association: target gene-microRNA associations predicted using nonconserved miRNA seed sequences
Measurement: association by computational motif search

Genes (338):
RFPL3, ZNF43, FJX1, ZNF254, DUS2, TAX1BP1, TAB1, DPP10, NCSTN, NLE1, ISCA2, CDHR3, CARS2, NIPAL4, PTPRK, RASGRP1, TMEM38A, TMEM35B, CYBC1, CYP2B6, EPHB1, ZNF716, ACSM2A, CFD, LDLRAP1,
TFR2, TMEM223, CFLAR, NT5E, RPP25, CRB2, SNX22, MUC22, GCAT, RHOV, TP53, SLC5A5, WHR1, GALNT10, SLC28A1, SOWAHA, C11orf86, SAA2-SAA4, MAPKAPK3, TNPO3, ANO7, SLC35A5, RAB27A, CCDC120, VSIG4,
DLC1, BOK, LRRC73, SAA4, CYTH2, KCNK1, C4orf46, MEAK7, IGSF9B, HTR5A, IL1RAP, TP53RK, ATG9B, SH2D3A, NUDCD3, TIMM22, ZMAT3, FAM241A, CCDC9B, PGCKA1, RASSF1, NTM, GCNT2, PLEKHN1, SFTPC,
TCAF2, COPS7B, TGM4, RAB4B, CNR2, ZFYVE27, RPL15, PCDH17, TCIM, SRP68, SESN2, CNNM2, PIGU, WDR26, PDLIM2, KCNK15, GCN1, ADAMTS14, PIRT, ANO6, MYOM3, TRIM38, TBC1D22A, MET, CCDC174,
CLIP2, RNF207, S100A7A, JAK3, C5orf52, POLR3E, PLBD2, COPZ2, KLHDC8B, ZC3H12B, SIN3A, NEK5, NECAB3, IHO1, FAM170B, PTPN7, CBARP, TMEM44, HTR4, ABHD14A, LPIN1, CDK16, CHMP7, CDCP1, CORO1A,
PITPNA, GCSAM, GPAM, TOB2, CCL22, UBE4B, PNMA8A, MRTFA, GAB4, ARRDC1-AS1, HTATIP2, LYVE1, XYLT2, TMEM192, PMPCB, SIPA1L3, ERC2, TMEM74, C12orf76, HAPLN4, CYB5R3, CFAP74, MAN2A2, LOC100533997, PDP1,
SNX20, PTGDR2, A2ML1, PLD2, ITFG2, MAGEA5P, C1orf116, PICK1, RRAS2, PRPF40B, HS1BP3, FREM2, ARHGEF18, PDRG1, PSMB11, H2BW2, RER1, HENMT1, FFAR4, PYCR3, STARD3, TRPV6, CMPK1, SPTBN2, CDIP1,
CD226, EDC4, SLC35E1, ICA1L, FLRT2, MOBP, DNAJB6, SYNRG, MRPL43, MACROD2, CDCA4, ATRNL1, BRME1, SHFL, FTO, BATF2, SURF6, MOB3A, ASAP3, TMEM121B, GSG1L, TBX10, TRIM25, CYP2W1, EFNA5,
PAX5, LYNX1, GPR65, AP5B1, ABCA1, CHMP5, ENTPD1, SLC35C1, MPRIP, ZSCAN25, XPO5, POLR2E, ZBTB8A, SLC10A4, RMP64, OTUD6B, VPS33A, FUT2, SS18L2, PSMD14, MAP1LC3C, C1QTNF1, PUS7L, ZNF491, KNL1,
FMNL3, EXOSC6, LINC02693, SLC17A5, ZBTB1, CLEC5A, GSG1, PJA2, NFX1, DPYSL2, CD86, CHD2, C6orf89, FEZ1, ZNF853, SCN5A, MICAL3, P2RY11, CYTH4, CRLF3, KLHL21, SEMA4A, TBX21, GART, ADGRG2,
TRAF1, EFHC1, PPAN-P2RY11, SBF2, SPRY4, CNOT6, BLOC1S4, ANLN, ACSBG2, MOCS3, HS6ST1, OSBP2, SLC10A7, GLCCI1, GPRC6A, COPS4, ASB16-AS1, ODF2, RFLNA, PLCB3, ZNF664-RFLNA, CMTM6, ACVRL1, IL13, TBC1D22B,
PDCL, NHLH1, MTM1, HNRNPDL, BMF, EDEM1, CDC42SE1, LURAP1, LBR, NCS1, SRRM3, HRNR, TDP1, SYT13, SPATA19, ERVV-2, CTSB, WDR11, SELENON, CEP83, CLMP, ANKS1B, TNPO2, FCHSD1, AK2,
ZNF469, FRMD8, SEPSECS, H3-5, SLC29A4, F7, RPS6KA1, ULK1, EPHB3, TRAPPC8, NR2F2, OAS3, LOC286238, ERVV-1, FADS6, TM4SF20, PRSS35, CSMD1, NCAM1, POFUT2, UBXN2B, SLC17A8, DCAF4L1, DVL1, MTCL2,
ACADSB, PAGR1, PET117, ATAT1, GATA3, NDUFV3, ACBD7, SERP1, CFAP20DC, KALRN, CCDC8, TMEM53, GOLGA3
